Organism: Homo sapiens
Source: Enrichr library PFOCR Pathways 2023
Set type: genes read from a pathway figure of a published paper
Resource: https://pfocr.wikipathways.org/

Genes (11):
DEPTOR, FLCN, FNIP2, GSK3B, HIF1A, MLST8, MTOR, RHEB, SLC38A9, TSC1, TSC2

Gene set: PMC7640403 F4
Study: PMC7640403
